Organism: Homo sapiens
Source: Harmonizome dataset InterPro Predicted Protein Domain Annotations
Set type: protein domain
Association: protein-protein domain associations by sequence similarity to domain signatures
Measurement: association by computational motif search

Genes (518):
AAK1, ABL1, ABL2, ACAD10, ACAD11, ACVR1, ACVR1B, ACVR1C, ACVR2A, ACVR2B, ACVRL1, ADCK1, ADCK2, ADCK5, AKT1, AKT2, AKT3, ALK, ALPK1, ALPK2, ALPK3, AMHR2, ANKK1, ARAF, ATM,
ATR, AURKA, AURKB, AURKC, AXL, BLK, BMP2K, BMPR1A, BMPR1B, BMPR2, BMX, BRAF, BRSK1, BRSK2, BTK, BUB1, BUB1B, C8orf44-SGK3, CAMK1, CAMK1D, CAMK1G, CAMK2A, CAMK2B, CAMK2D, CAMK2G,
CAMK4, CAMKK1, CAMKK2, CAMKV, CASK, CDC42BPA, CDC42BPB, CDC42BPG, CDC7, CDK1, CDK10, CDK11A, CDK11B, CDK12, CDK13, CDK14, CDK15, CDK16, CDK17, CDK18, CDK19, CDK2, CDK20, CDK3, CDK4,
CDK5, CDK6, CDK7, CDK8, CDK9, CDKL1, CDKL2, CDKL3, CDKL4, CDKL5, CHEK1, CHEK2, CHKA, CHKB, CHUK, CILK1, CIT, CLK1, CLK2, CLK3, CLK4, COQ8A, COQ8B, CSF1R, CSK,
CSNK1A1, CSNK1A1L, CSNK1D, CSNK1G1, CSNK1G2, CSNK1G3, CSNK2A1, CSNK2A2, CSNK2A3, DAPK1, DAPK2, DAPK3, DCLK1, DCLK2, DCLK3, DDR1, DDR2, DIPK1C, DMPK, DSTYK, DYRK1A, DYRK1B, DYRK2, DYRK3, DYRK4,
EGFR, EIF2AK1, EIF2AK2, EIF2AK3, EIF2AK4, EPHA1, EPHA10, EPHA2, EPHA3, EPHA4, EPHA5, EPHA6, EPHA7, EPHA8, EPHB1, EPHB2, EPHB3, EPHB4, EPHB6, ERBB2, ERBB3, ERBB4, ERN1, ERN2, ETNK1,
ETNK2, FER, FES, FGFR1, FGFR2, FGFR3, FGFR4, FGR, FLT1, FLT3, FLT4, FN3K, FN3KRP, FPGT-TNNI3K, FRK, FYN, GAK, GRK1, GRK2, GRK3, GRK4, GRK5, GRK6, GRK7, GSK3A,
GSK3B, GUCY2C, GUCY2D, GUCY2F, HASPIN, HCK, HIPK1, HIPK2, HIPK3, HIPK4, HUNK, HYKK, IGF1R, IKBKB, IKBKE, ILK, INSR, INSRR, IRAK1, IRAK2, IRAK3, IRAK4, ITK, JAK1, JAK2,
JAK3, KALRN, KDR, KIT, KNDC1, KSR1, KSR2, LATS1, LATS2, LCK, LIMK1, LIMK2, LMTK1, LMTK2, LMTK3, LOC101930123, LOC102724428, LRRK1, LRRK2, LTK, LYN, MAK, MAP2K1, MAP2K2, MAP2K3,
MAP2K4, MAP2K5, MAP2K6, MAP2K7, MAP3K1, MAP3K10, MAP3K11, MAP3K12, MAP3K13, MAP3K14, MAP3K15, MAP3K19, MAP3K2, MAP3K20, MAP3K21, MAP3K3, MAP3K4, MAP3K5, MAP3K6, MAP3K7, MAP3K8, MAP3K9, MAP4K1, MAP4K2, MAP4K3,
MAP4K4, MAP4K5, MAPK1, MAPK10, MAPK11, MAPK12, MAPK13, MAPK14, MAPK15, MAPK3, MAPK4, MAPK6, MAPK7, MAPK8, MAPK9, MAPKAPK2, MAPKAPK3, MAPKAPK5, MARK1, MARK2, MARK3, MARK4, MAST1, MAST2, MAST3,
MAST4, MASTL, MATK, MELK, MERTK, MET, MINK1, MKNK1, MKNK2, MLKL, MOK, MOS, MST1R, MTOR, MUSK, MYLK, MYLK2, MYLK3, MYLK4, MYO3A, MYO3B, NEK1, NEK10, NEK11, NEK2,
NEK3, NEK4, NEK5, NEK6, NEK7, NEK8, NEK9, NIM1K, NLK, NPR1, NPR2, NRBP1, NRBP2, NRK, NTRK1, NTRK2, NTRK3, NUAK1, NUAK2, OBSCN, OXSR1, PAK1, PAK2, PAK3, PAK4,
PAK5, PAK6, PAN3, PASK, PBK, PDGFRA, PDGFRB, PDIK1L, PDPK1, PEAK1, PHKG1, PHKG2, PI4KB, PIK3C2A, PIK3C2B, PIK3C2G, PIK3C3, PIK3CA, PIK3CB, PIK3CD, PIK3CG, PIK3R4, PIM1, PIM2, PIM3,
PINK1, PKDCC, PKMYT1, PKN1, PKN2, PKN3, PLK1, PLK2, PLK3, PLK4, PLK5, PNCK, POMK, PRAG1, PRKAA1, PRKAA2, PRKACA, PRKACB, PRKACG, PRKCA, PRKCB, PRKCD, PRKCE, PRKCG, PRKCH,
PRKCI, PRKCQ, PRKCZ, PRKD1, PRKD2, PRKD3, PRKDC, PRKG1, PRKG2, PRKX, PRP4K, PSKH1, PSKH2, PTK2, PTK2B, PTK6, PTK7, PXK, RAF1, RET, RIOK1, RIOK2, RIOK3, RIPK1, RIPK2,
RIPK3, RNASEL, ROCK1, ROCK2, ROR1, ROR2, ROS1, RPS6KA1, RPS6KA2, RPS6KA3, RPS6KA4, RPS6KA5, RPS6KA6, RPS6KB1, RPS6KB2, RPS6KC1, RPS6KL1, RYK, SBK1, SBK2, SBK3, SCYL1, SCYL2, SCYL3, SGK1,
SGK2, SIK2, SIK3, SLK, SMG1, SNRK, SPEG, SRC, SRMS, SRPK1, SRPK2, SRPK3, STK10, STK11, STK16, STK17A, STK17B, STK24, STK25, STK26, STK3, STK31, STK32A, STK32B, STK32C,
STK33, STK35, STK36, STK38, STK38L, STK39, STK4, STK40, STKLD1, STRADA, STRADB, STYK1, SYK, TAOK1, TAOK2, TAOK3, TBCK, TBK1, TEC, TEK, TESK1, TESK2, TEX14, TGFBR1, TGFBR2,
TIE1, TLK1, TLK2, TNIK, TNK1, TNK2, TP53RK, TRIB1, TRIB2, TRIB3, TRIO, TRPM6, TRPM7, TRRAP, TSSK1B, TSSK2, TSSK3, TSSK4, TSSK6, TTBK1, TTBK2, TTK, TTN, TXK, TYK2,
TYRO3, UHMK1, ULK1, ULK2, ULK3, ULK4, VRK1, VRK2, VRK3, WDR81, WEE1, WEE2, WNK1, WNK2, WNK3, WNK4, YES1, ZAP70

Gene set: Protein kinase-like domain
Link: https://www.ebi.ac.uk/interpro/entry/IPR011009
